Organism: Rattus norvegicus
Source: miEAA, miRWalk GO mature

microRNAs (9):
- rno-miR-133b-3p
- rno-miR-15b-5p
- rno-miR-92b-3p
- rno-miR-145-5p
- rno-miR-16-5p
- rno-miR-30c-5p
- rno-miR-133a-3p
- rno-miR-1-3p
- rno-miR-25-3p

microRNA set: GO0072593 reactive oxygen species metabolic process
